# ribonucleoside triphosphate phosphatase activity

Organism: Caenorhabditis elegans
Source: Gene Ontology annotations
Aspect: molecular function
Further genes annotated only to more specific terms: 384
Evidence codes: IBA biological aspect of ancestor; IEA electronic annotation

Catalysis of the reaction: a ribonucleoside triphosphate + H2O = a ribonucleoside diphosphate + H+ + phosphate.

Genes annotated directly (5):
- cdc-48.2 (Transitional endoplasmic reticulum ATPase homolog 2): enables, IEA
- mig-23 (Nucleoside-diphosphatase mig-23): enables, IBA
- drn-1 (GTP-binding protein drn-1): enables, IEA
- cdc-48.1 (Transitional endoplasmic reticulum ATPase homolog 1): enables, IEA
- ntp-1 (Nucleoside-triphosphatase ntp-1): enables, IEA; IBA

Identifier: GO:0017111
Synonyms: NTPase activity
Parent terms: is a pyrophosphatase activity
Child terms with annotated genes: GTPase activity (155); ATP hydrolysis activity (235); CTPase activity (1)
